Organism: Mus musculus
Source: Alliance of Genome Resources disease annotations
Evidence codes: IEA electronic annotation

Associated genes (1):
- Alg3 (ALG3 alpha-1,3- mannosyltransferase): implicated via orthology, IEA based on ALG3 (Hsa), ALG3 (Sce)

Disease: congenital disorder of glycosylation Id
A congenital disorder of glycosylation I that is characterized by severe neurologic involvement associated with dysmorphism and visual impairment and has material basis in homozygous or compound heterozygous mutation in the ALG3 gene on chromosome 3q27.
Identifier: DOID:0080556
Synonyms: ALG3-CONGENITAL DISORDER OF GLYCOSYLATION; ALG3-RELATED CONDITION; carbohydrate-deficient glycoprotein syndrome, type 4; CARBOHYDRATE-DEFICIENT GLYCOPROTEIN SYNDROME, TYPE IV; CDG1D; CDG Id
Parent terms: is a congenital disorder of glycosylation type I; is a autosomal recessive disease
